STRd D1 Matrix MSN, allen brain
Homo sapiens, Human Reference Atlas ASCT+B tables

Located in: dorsal striatum
Organ: allen brain
References: https://doi.org/10.64898/2025.12.15.694496

Gene markers (3):
- DRD1 (dopamine receptor D1)
- LINC02822 (long independently transcribed non-coding RNA 2822)
- TESPA1 (thymocyte expressed, positive selection associated 1)
